embryonic morphogenesis
Mus musculus, miEAA, miRPathDB GO Biological process mature

microRNAs (3):
- mmu-miR-133b-3p
- mmu-miR-135b-5p
- mmu-miR-135a-5p
